Organism: Rattus norvegicus
Source: Alliance of Genome Resources disease annotations
Evidence codes: IEA electronic annotation

Associated genes (33):
- Akp3 (alkaline phosphatase 3, intestine, not Mn requiring): implicated via orthology, IEA based on PHO8 (Sce)
- Alpi (alkaline phosphatase, intestinal): implicated via orthology, IEA based on PHO8 (Sce)
- Alpl (alkaline phosphatase, biomineralization associated): implicated via orthology, IEA based on PHO8 (Sce)
- Alpp (alkaline phosphatase, placental): implicated via orthology, IEA based on PHO8 (Sce)
- Ccnd2 (cyclin D2): marker via orthology, IEA based on CCND2 (Hsa)
- Chek2 (checkpoint kinase 2): marker via orthology, IEA based on CHEK2 (Hsa)
- Dnaaf1 (dynein, axonemal, assembly factor 1): implicated via orthology, IEA based on dnaaf1 (Dre)
- Fas (Fas cell surface death receptor): marker via orthology, IEA based on FAS (Hsa)
- Faslg (Fas ligand): marker via orthology, IEA based on FASLG (Hsa)
- Fhit (fragile histidine triad diadenosine triphosphatase): marker via orthology, IEA based on FHIT (Hsa)
- Hmbs (hydroxymethylbilane synthase): marker via orthology, IEA based on HMBS (Hsa)
- Hras (HRas proto-oncogene, GTPase): implicated via orthology, IEA based on HRAS (Hsa)
- Hrasl1 (HRas proto-oncogene, GTPase like 1): implicated via orthology, IEA based on HRAS (Hsa)
- Inha (inhibin subunit alpha): marker via orthology, IEA based on INHA (Hsa)
- Insr (insulin receptor): marker via orthology, IEA based on INSR (Hsa)
- Jup (junction plakoglobin): marker via orthology, IEA based on JUP (Hsa)
- Kcne1 (potassium voltage-gated channel subfamily E regulatory subunit 1): marker via orthology, IEA based on KCNE1 (Hsa)
- Kcnq1 (potassium voltage-gated channel subfamily Q member 1): marker via orthology, IEA based on KCNQ1 (Hsa)
- Kit (KIT proto-oncogene receptor tyrosine kinase): implicated via orthology, IEA based on KIT (Hsa)
- Kras (KRAS proto-oncogene, GTPase): implicated via orthology, IEA based on KRAS (Hsa)
- Pcna (proliferating cell nuclear antigen): marker via orthology, IEA based on PCNA (Hsa)
- Pdgfra (platelet derived growth factor receptor alpha): marker via orthology, IEA based on PDGFRA (Hsa)
- Pdpn (podoplanin): marker via orthology, IEA based on PDPN (Hsa)
- Plaat3 (phospholipase A and acyltransferase 3): marker via orthology, IEA based on PLAAT3 (Hsa)
- Pou5f1 (POU class 5 homeobox 1): marker via orthology, IEA based on POU5F1 (Hsa)
- Prmt5 (protein arginine methyltransferase 5): marker via orthology, IEA based on PRMT5 (Hsa)
- Rb1 (RB transcriptional corepressor 1): marker via orthology, IEA based on RB1 (Hsa)
- Smad4 (SMAD family member 4): implicated via orthology, IEA based on SMAD4 (Hsa)
- Tspy1 (testis specific protein, Y-linked 1): marker via orthology, IEA based on TSPY1 (Hsa)
- Tymp (thymidine phosphorylase): marker via orthology, IEA based on TYMP (Hsa)
- Vegfa (vascular endothelial growth factor A): marker via orthology, IEA based on VEGFA (Hsa)
- Xrcc1 (X-ray repair cross complementing 1): implicated via orthology, IEA based on XRCC1 (Hsa)
- Zfp354a (zinc finger protein 354A): marker via orthology, IEA based on ZNF354A (Hsa)

Disease: seminoma
A germinoma that has material basis in cells that make sperm and eggs.
Identifier: DOID:4440
Synonyms: pure seminoma; seminomas
Parent terms: is a germ cell cancer; is a germinoma
